acetabular region
Mus musculus, Alliance of Genome Resources curated wild-type expression

Identifier: EMAPA:18346
Parent terms: part of pelvic girdle skeleton
Child terms with annotated genes: synovial cavity of hip bone (1)
Aspect: anatomical structure

Genes expressed here (4):
- Chst8 (carbohydrate sulfotransferase 8): (TS23, RNA in situ) PMID:21267068
- Clmb (calcimembrin): (TS23, RNA in situ) PMID:21267068
- Matn1 (matrilin 1, cartilage matrix protein): (TS23, RNA in situ) PMID:21267068
- Paqr4 (progestin and adipoQ receptor family member IV): (TS23, RNA in situ) PMID:21267068

Further genes annotated to more specific terms (1):
Fn1
